Organism: Homo sapiens
Source: Harmonizome dataset Guide to Pharmacology Chemical Ligands of Receptors
Set type: ligand (chemical)
Association: receptor-ligand (chemical) associations by expert curation
Measurement: association by literature curation

Genes (9):
- HTR7 (5-hydroxytryptamine receptor 7)
- HRH1 (histamine receptor H1)
- DRD1 (dopamine receptor D1)
- HTR2C (5-hydroxytryptamine receptor 2C)
- HTR1A (5-hydroxytryptamine receptor 1A)
- KCNJ6 (potassium inwardly rectifying channel subfamily J member 6)
- DRD5 (dopamine receptor D5)
- HTR6 (5-hydroxytryptamine receptor 6)
- HTR2A (5-hydroxytryptamine receptor 2A)

Gene set: thioridazine
A phenothiazine derivative having a methylsulfanyl subsitituent at the 2-position and a (1-methylpiperidin-2-yl)ethyl] group at the N-10 position. (Chemical Entities of Biological Interest Ontology, CHEBI_9566)
Link: http://www.guidetopharmacology.org/GRAC/LigandDisplayForward?ligandId=100
